microRNA set: STARD8
Species: Homo sapiens
Database: miEAA, NPInter mature

microRNAs (2):
- hsa-miR-125b-5p
- hsa-miR-186-3p
